lens
Homo sapiens, Harmonizome dataset TISSUES Curated Tissue Protein Expression Evidence Scores

A highly transparent biconvex lens-shaped or nearly spherical body in the eye that focuses light rays (as upon the retina). (BRENDA Tissue and Enzyme Source Ontology, BTO_0000723)

Set type: tissue
Association: protein-tissue associations by integrating evidence from manual literature curation
Measurement: association by literature curation

Genes (43):
- CRYGA (crystallin gamma A)
- CRYBB1 (crystallin beta B1)
- CLCN7 (Cl-/H+ antiporter 7)
- CRYGS (crystallin gamma S)
- GLRX (glutaredoxin)
- CHRM5 (cholinergic receptor muscarinic 5)
- GJA8 (gap junction protein alpha 8)
- CRYBB2 (crystallin beta B2)
- CLNS1A (chloride nucleotide-sensitive channel 1A)
- CRYAA (crystallin alpha A)
- MIF (macrophage migration inhibitory factor)
- LGSN (lengsin, lens protein with glutamine synthetase domain)
- KCNJ2 (potassium inwardly rectifying channel subfamily J member 2)
- EYA4 (EYA transcriptional coactivator and phosphatase 4)
- PSIP1 (PC4 and SRSF1 interacting protein 1)
- CLCN4 (Cl-/H+ antiporter 4)
- NPR3 (natriuretic peptide receptor 3)
- KCNS3 (potassium voltage-gated channel modifier subfamily S member 3)
- TXN2 (thioredoxin 2)
- KCNMA1 (potassium calcium-activated channel subfamily M alpha 1)
- KCNB1 (potassium voltage-gated channel subfamily B member 1)
- ALDH1A1 (aldehyde dehydrogenase 1 family member A1)
- HRH1 (histamine receptor H1)
- BTBD6 (BTB domain containing 6)
- CRYBB3 (crystallin beta B3)
- CRYGC (crystallin gamma C)
- TMEM114 (transmembrane protein 114)
- STX4 (syntaxin 4)
- BFSP2 (beaded filament structural protein 2)
- CLCN2 (chloride voltage-gated channel 2)
- CRYGD (crystallin gamma D)
- KCNAB2 (potassium voltage-gated channel subfamily A regulatory beta subunit 2)
- HDAC9 (histone deacetylase 9)
- TXN (thioredoxin)
- EYA2 (EYA transcriptional coactivator and phosphatase 2)
- BFSP1 (beaded filament structural protein 1)
- LIM2 (lens intrinsic membrane protein 2)
- KCNC3 (potassium voltage-gated channel subfamily C member 3)
- TXNIP (thioredoxin interacting protein)
- CLCN3 (Cl-/H+ antiporter 3)
- GJA3 (gap junction protein alpha 3)
- VDR (vitamin D receptor)
- KCNS1 (potassium voltage-gated channel modifier subfamily S member 1)
